microRNA set: GO0007263 nitric oxide mediated signal transduction
Species: Homo sapiens
Database: miEAA, miRWalk GO mature

microRNAs (18):
- hsa-miR-100-5p
- hsa-miR-124-3p
- hsa-miR-142-3p
- hsa-miR-148b-3p
- hsa-miR-155-5p
- hsa-miR-186-5p
- hsa-miR-18a-3p
- hsa-miR-18a-5p
- hsa-miR-21-5p
- hsa-miR-210-3p
- hsa-miR-221-3p
- hsa-miR-26b-5p
- hsa-miR-30a-5p
- hsa-miR-30b-5p
- hsa-miR-335-5p
- hsa-miR-34a-5p
- hsa-miR-375-3p
- hsa-miR-92a-3p
